GO term: TACC/TOG complex
Species: Nakaseomyces glabratus CBS 138
Database: Gene Ontology annotations
Description: A protein complex that contains the transforming acidic coiled coil (TACC) protein and the TOG protein (Mia1p/Alp7p and Alp14, respectively, in fission yeast), and is involved in microtubule array remodeling as cells progress through the cell cycle. The TACC/TOG complex is conserved in eukaryotes, associates with microtubules, and shuttles between the nucleus and the cytoplasm during interphase.
Identifier: GO:0070850
Parent terms: is a intracellular protein-containing complex
Aspect: cellular component
Evidence codes: IEA electronic annotation

Genes annotated directly (1):
- CAGL0M07898g: part of, IEA
